KPNRTBM1
Homo sapiens, Harmonizome dataset CCLE Cell Line Gene CNV Profiles

Set type: cell line
Association: gene-cell line associations by copy number variation of gene across cell lines
Measurement: copy number variation by microarray

High copy number (7):
- RBFOX3 (RNA binding fox-1 homolog 3)
- MYCN (MYCN proto-oncogene, bHLH transcription factor)
- MYCNOS (MYCN opposite strand)
- ALPG (alkaline phosphatase, germ cell)
- DIS3L2 (DIS3 like 3'-5' exoribonuclease 2)
- ECEL1P2 (endothelin converting enzyme like 1 pseudogene 2)
- SERHL (serine hydrolase like (pseudogene))

Low copy number (987):
SSH1, PRPH2, KLHL42, GABRA3, YWHAEP7, LANCL3, NUP210, RBL1, CYB561, LOC440434, KIAA1958, SEMA3A, TM2D1, MIR4711, CYP2J2, TMEM61, MIR4426, MIR1262, DEPDC1, RPE65, TACSTD2, MARCHF1, PLPP3, PRKAA2, MED8,
ELOVL1, CDC20, MPL, HYI, ARTN, KDM4A-AS1, KDM4A, FAM151A, GNG5, RPF1, UOX, ALG6, FOXD3, DLEU2L, USP1, L1TD1, ITGB3BP, LOC100507634, MIR4422, ANKRD13C-DT, SRSF11, CTH, ANKRD13C, ZRANB2-DT, BSND,
ORC1, PRPF38A, CC2D1B, KTI12, BTF3L4, ZFYVE9, TUT4, GPX7, ECHDC2, SHISAL2A, COA7, ZYG11A, MYSM1, IFI44, IFI44L, TXNDC12, MIR761, RAB3B, KNCN, MKNK1-AS1, DMAP1, MIR4794, JUN, C8B, RIMKLA,
ZMYND12, PPCS, PPIH, YBX1, P3H1, C1orf50, CLDN19, LOC100129924, ERMAP, SVBP, B4GALT2, CCDC24, SLC6A9, DPH2, ATP6V0B, SZT2, C1orf210, EBNA1BP2, TIE1, CFAP144, CFAP57, TMEM125, ZNF691, ZNHIT6, ODF2L,
CLCA1, ATPAF1, MKNK1, MOB3C, TEX38, EFCAB14-AS1, CYP4B1, CYP4Z2P, CYP4A11, PDZK1IP1, CYP4Z1, ST3GAL3, MFSD2A, TMCO2, RLF, CAP1, MIR3671, MIR101-1, CZIB, CPT2, MAGOH, NSUN4, FAAH, LINC01144, MUTYH,
HPDL, TOE1, CCDC163, MMACHC, PRDX1, AKR1A1, UQCRH, TSPAN1, NASP, CCDC17, RPS15AP10, LRRC41, POMGNT1, LURAP1, TMEM69, GPBP1L1, KLHL27, MIR3117, INSL5, SERBP1, TTC4, IL12RB2, GADD45A, IL23R, DYNLT5,
DIRAS3, SH3GLB1, TAL1, FOXD2-AS1, FOXE3, FOXD2, CMPK1, FLJ31662, CNN3, GCLM, MIR760, DNTTIP2, ARHGAP29, ABCD3, LMO4, LINC01364, LINC01140, SKINT1L, EDN2, MIR5584, TMEM53, RPS8, SNORD55, SNORD38A, SNORD46,
SNORD38B, BEST4, KIF2C, BTBD19, PLK3, DYNLT4, HECTD3, UROD, EIF2B3, LOC100129046, DMBX1, SAMD13, MIR4423, SSX2IP, DNASE2B, MCOLN3, F3, MIR186, ZRANB2, C1orf146, BTBD8, EPHX4, FNBP1L, SNORD21, SNORA66,
RPL5, ATG4C, ANGPTL3, C1orf87, HOOK1, EFCAB7, C1orf122, YRDC, MANEAL, MTF1, RPAP2, PIN1P1, PGM1, LRRC40, LHX8, DMRTB1, SLC25A3P1, DIO1, YIPF1, LRRC8C-DT, LRRC8B, IFT25, LRRC8C, ZNF326, GEMIN8P4,
MRPL37, MIR4781, CYB5R5, TMEM59, TCEANC2, LDLRAD1, LRRC42, GBP1P1, TTLL7, DNAJB4, GIPC2, RNF11, HAUS7, SLC35D1, SYTL5, FUBP1, NEXN, ASB17, ACADM, SNORD45C, SNORD45A, GFI1, PIGK, JUN-DT, CCN1,
NUDT4B, LOC100131564, DR1, TMED5, FYB2, CCDC18, GUCA2B, DIPK1A, CCDC30, IPO13, CLCA3P, EFCAB14, CYP4A22, LINC00853, NDUFS5, SNORA55, BMP8A, HEYL, NT5C1A, MYCL, TRIT1, PPT1, PABPC4, PPIEL, ZMPSTE24,
SLFNL1-AS1, CTPS1, SLFNL1, ZFP69B, CITED4, ZNF684, COL9A2, SCMH1, EXO5, LOC100507564, RAD54L, MROH7, DNAI4, C1orf141, MROH7-TTC4, GNG12, LOC646626, BCL10, C1orf52, TLCD4, RWDD3, LOC729970, ARMH1, PTBP2, OMA1,
C8A, MCOLN2, PTCH2, ZRANB2-AS1, HSP90B3P, CDC7, SELENOF, SLC44A3, GLMN, DDX1, SF3A3, INPP5B, CDCA8, AIRIM, UTP11, POU3F1, FHL3, MEAF6, RSPO1, MIR5581, GNL2, SNIP1, EPHA10, DNALI1, ZC3H12A,
HFM1, USP24, EVA1B, MRPS15, MNMIP1, STK40, OSCP1, CSF3R, LOC100506274, PPIE, MIR30E, NFYC-AS1, NDC1, CYS1, KLF11, GBP7, GTF2B, PODN, ZYG11B, RNASEH1, ADI1, TRAPPC12, RNASEH1-DT, DOCK7, ZZZ3,
USP33, TTC39A, THRAP3, OSBPL9, MSH4, SNORD45B, RABGGTB, MYCBP, RRAGC, GJA9-MYCBP, GJA9, RHBDL2, KLF17, MTF2, GUCA2A, SLC2A1-DT, LITATS1, CLCA2, MACF1, LRP8, MIR30C1, SMAP2, KCNQ4, AK4, MIER1,
SGIP1, ZFP69, RNU5D-1, RNU5E-1, SFPQ, ZMYM1, ZMYM6, GJB5, GJB4, GJA4, GJB3, DLGAP3, ZMYM4, NCDN, CLSPN, AGO1, C1orf216, MIR4255, SYDE2, ZNF362, ZSCAN20, PHC2, MIR3605, TRIM62, AK2,
AZIN2, HPCA, TMEM54, HMGB4, DPYD-AS1, PRKACB, ADGRL4, GRHL1, GBP5, TFAP2E, PSMB2, CTBS, MIR3125, BARHL2, HS2ST1, GRASLND, LINC00487, LINC00466, LINC01343, MIR3659, SLC66A3, LINC00570, ATP6V1C2, PDIA6, KCNF1,
S100PBP, TINAGL1, LINC01226, PEF1, SNORA80B, ODC1, TTC22, SOX11, LOC400940, LINC01304, MAP7D1, COL8A2, ADPRS, TEKT2, NTSR2, MIR4262, RIMS3, CDCP2, RRM2, MIR4261, RBMXL1, GBP1, GBP2, PKN2, GBP6,
MYT1L-AS1, PXDN, RPS7, MIR5095, KYAT3, EVI5, LINC01249, NRDC, COLEC11, PTPRF, UBE2U, SLC2A1, ADGRL2, DMRTA2, HPCAL4, MAST2, TMEM35B, LOC653160, SMIM12, KIAA0319L, FNDC5, RNF19B, CSMD2-AS1, SLC5A9, LPAR3,
LINC01555, ERICH3, DNAI3, TRIB2, LOC100506474, FABP3, PARS2, ZNF644, SERINC2, BRDT, ZBTB8B, TSLIG1, RBBP4, TSSK3, FAM229A, BSDC1, ZSWIM5, GBP4, RSAD2, ST6GALNAC5, E2F6, CIMIP5, MIR4429, NHSL3, YARS1,
LRATD1, HCRTR1, NFYC, SILC1, MIR4254, COL16A1, TRAPPC3, LSM10, AGO4, OXCT2, BMP8B, ID2, KIDINS220, ITGB1BP1, IAH1, CPSF3, ZCCHC17, SNRNP40, NKAIN1, EPS15, FAM167B, MTMR9LP, TMEM234, DCDC2B, IQCC,
CCDC28B, EIF3I, TMEM39B, HSD52, PTGFR, MIGA1, PTP4A2, KHDRBS1, SPOCD1, RAVER2, DDAH1, FOXJ3, TESK2, AGO3, LRRC8D, SSBP3, FPGT, LRRIQ3, LPIN1, ROR1, SYNC, ZBTB8A, HDAC1, MARCKSL1, CMPK2,
ROCK2, FLJ33534, GREB1, SVOPL, SDC3, SNORD103C, PCSK9, LRRC7, ADGRB2, ADAM17, SCP2, MBOAT2, LCK, ACP1, TXLNA, NFIA, KPNA6, MGC27382, YWHAQ, CACHD1, GPATCH2, STIL, CYP4X1, CLCA4, FAAHP1,
MECR, RNF144A, PUM1, SNORD103A, SNORD103B, TMEM18, LINC01115, ALKAL2, TMEM200B, C1orf185, RNF220, PIK3R3, ERI3, MATN1-AS1, AKIRIN1, GRIK3, SH3YL1, SNHG12, SNORA16A, SNORA44, SNORA61, SNORD99, SRSF4, RAB42, RNU11,
TRNAU1AP, TAF12, OPRD1, TPO, DNAJC8, ATP5IF1, XKR8, PPP1R8, RPA2, SCARNA1, STX12, ELAVL4, THEMIS2, EYA3, DNAJC6, MED18, SESN2, DHCR24, PTPRU, YTHDF2, GMEB1, MATN1, EPB41, HPCAL1, NOL10,
IFI6, FGR, SPATA6, TAS1R2, ALDH4A1, MIR4695, PHACTR4, UQCRHL, NBL1, EMC1, LOC100506730, MRTO4, BCAR3, MYOM3, SPEN-AS1, MIR378F, PNRC2, NECAP2, PATJ, IFNLR1, HMGCL, LYPLA2, GALE, FUCA1, CNR2,
CROCCP3, NIPAL3, GRHL3, SRRM1, FAM43B, PLA2G2D, CAMK2N1, MUL1, RNF186, LINC01141, OTUD3, PLA2G2E, VWA5B1, PLA2G2C, PLA2G2F, UBXN10, FAM76A, BEND5, CD164L2, GPR3, SYTL1, LOC644961, TMEM222, SDHB, RPL21P28,
PTAFR, SMPDL3B, PADI6, PADI4, KLHDC7A, ATP13A2, TRABD2B, IFFO2, PTGER3, MICOS10, MICOS10-NBL1, MIR4420, SLC66A1, AKR7A2, AKR7A3, SRARP, IL22RA1, SRSF10, HNRNPR, ZNF436-AS1, ZNF436, SZRD1, RPL11, ELOA, ID3,
ELOA-AS1, PITHD1, LOC284632, ASAP3, LINC00298, DDI2, SLC25A34, FBLIM1, CIMAP2, COL24A1, PLEKHM2, AGMAT, RCAN3AS, RCAN3, STPG1, PLA2G2A, HP1BP3, CDA, SH2D5, KIF17, PINK1, DNAJC16, AHDC1, MAP3K6, FCN3,
CPLANE2, ARHGEF19, WASF2, UBR4, WDTC1, CTRC, CASP9, SLC9A1, EFHD2, HTR6, EPHA2, AK5, NBAS, RCC1, SNHG3, CELA2B, NAV2, TEX46, RUNX3, ZBTB17, AKR7L, HCP5, HCG26, HTR1D, NOMO2,
ACTL8, FAM110C, E2F2, TMEM82, KANK4, DAZ2, DDOST, TMEM51-AS1, FGGY, FBXO42, PADI2, FHAD1, RCC2, PADI3, C1QA, EPHA8, MIR4684, MTFR1L, SELENON, LOC646471, PAQR7, AUNIP, ZBTB40, LDLRAD2, WNT4,
LDLRAP1, TRNP1, TENT5B, CLIC4, SPEN, MICA, MIR3917, STMN1, ARHGEF10L, TCEA3, SYF2, RSRP1, SRM, EXOSC10, SLC25A21, MTOR-AS1, ANGPTL7, MTOR, LINC00299, LOC100506801, PLA2G5, PRAMEF17, LINC00339, CDC42, PDIK1L,
FAM110D, SLC30A2, TRIM63, ZNF593, CNKSR1, CATSPER4, SH3BGRL3, CEP85, ABCA4, TNNI3K, C1QC, MIR4253, PRAMEF16, EXTL1, RAP1GAP, CELA2A, MIR3115, KDM1A, KDF1, LOC391003, PRAMEF19, EIF4G3, MACO1, PRAMEF20, PAFAH2,
ALPL, ALG14, MASP2, TARDBP, SLC1A7, FBXO2, MAD2L2, FBXO6, FBXO44, UBIAD1, DISP3, NCMAP, TMCO4, TMEM51, CD52, UBXN11, FPGT-TNNI3K, PADI1, PAX7, MFAP2, LAPTM5, MYT1L, MAN1C1, RPS6KA1, MIR1976,
HMGN2, CAPZB, CIROZ, SFN, NUDC, LDC1P, PIGV, ZDHHC18, DRAXIN, MIR4632, RNU6-48P, CFAP107, DHRS3, AADACL4, CELA3B, NPPB, NPPA, NPPA-AS1, KIAA2013, CRYBG2, PDPN, ST6GALNAC3, LEPROT, USP48, MDS2,
DHDDS, NR0B2, GPN2, GPATCH3, TMEM50A, DFFA, NBPF3, ABCC6P1, MTHFR, AGTRAP, PRAMEF12, AADACL3, CLCN6, MIIP, TNFRSF1B, ZNF683, LIN28A, HIVEP3, CENPS-CORT, CORT, CENPS, PGD, LEPR, ARID1A, CSMD2,
TNFRSF8, TAF1B, C1QB, EPHB2, IGSF21, LUZP1, MIR548AC, NEGR1-IT1, CASZ1, RBP7, NMNAT1, LZIC, CTNNBIP1, LRRC38, PLOD1, MFN2, PIK3CD-AS1, PIK3CD, ME3, UBE4B, WLS, SLC2A7, KIF1B, MIB2, FNDC10,
MIR200A, MIR200B, MIR429, TAS1R3, CPTP, LINC01342, DVL1, MXRA8, PUSL1, INTS11, C1QTNF12, B3GALT6, SCNN1D, KLHL17, HES4, PLEKHN1, PERM1, ACAP3, ISG15, NOC2L, SAMD11, ASAP2, ENO1-AS1, ENO1, GPR157,
MIR34A, SLC2A5, TYW3, SPATA21, SSU72, GNG12-AS1, ATAD3A, TMEM240, GRIA3, MRPL20, LOC148413, CCNL2, AURKAIP1, TMEM278, VWA1, ANKRD65, TNFRSF18, TTLL10, UBE2J2, MST1L, DPYD, PDE4B, LOC100130417, PRDM2, CA6,
HSPG2, ATAD3C, ATAD3B, TNFRSF4, SDF4, GLIS1, RHCE, CALML6, TMEM52, TLCD4-RWDD3, MST1P2, C1orf94
